Organism: Aspergillus nidulans FGSC A4
Source: Gene Ontology annotations
Aspect: molecular function
Evidence codes: IBA biological aspect of ancestor; IEA electronic annotation

Genes annotated directly (3):
- ANIA_07575 (C-3 sterol dehydrogenase/C-4 decarboxylase): enables, IBA; IEA
- ANIA_04243 (putative 3-beta hydroxysteroid dehydrogenase/isomerase family protein): enables, IBA
- ANIA_11081 (uncharacterized protein): enables, IBA

GO term: 3-beta-hydroxysteroid dehydrogenase [NAD(P)+]/C4-decarboxylase activity
Catalysis of the reaction: a 3-beta-hydroxysteroid-4-alpha-carboxylate + NADP+ = a 3-oxosteroid + CO2 + NADPH.
Identifier: GO:0000252
Synonyms: 3beta-hydroxy-4beta-methyl-5alpha-cholest-7-ene-4alpha-carboxylate:NAD(P)+ 3-oxidoreductase (decarboxylating); C-3 sterol dehydrogenase (C-4 sterol decarboxylase) activity
Parent terms: is a steroid dehydrogenase activity, acting on the CH-OH group of donors, NAD or NADP as acceptor
